Organism: Homo sapiens
Source: Alliance of Genome Resources disease annotations
Evidence codes: IAGP association of genotype and phenotype; IEA electronic annotation

Associated genes (1):
- NLRC4 (NLR family CARD domain containing 4): implicated, IAGP | implicated via orthology, IEA based on Nlrc4 (Mmu)

Disease: familial cold autoinflammatory syndrome 4
A familial cold autoinflammatory syndrome that is characterized by episodic high fevers, urticaria-like rash, and arthralgias starting at 2-3 months of age and often induced by cold-exposure that has material basis in autosomal dominant inheritance of heterozygous mutation in the NLRC4 gene on chromosome 2p22.
Identifier: DOID:0090065
Synonyms: FCAS4
Parent terms: is a autosomal dominant disease; is a familial cold autoinflammatory syndrome
